# ATP:ADP adenylyltransferase activity

Organism: Homo sapiens
Source: Gene Ontology annotations
Aspect: molecular function
Evidence codes: IBA biological aspect of ancestor; IDA direct assay

Catalysis of the reaction: ADP + ATP = phosphate + P(1),P(4)-bis(5'-adenosyl)tetraphosphate.

Genes annotated directly (1):
- KARS1 (lysyl-tRNA synthetase 1): enables, IDA PMID:23159739; IBA

Identifier: GO:0003877
Parent terms: is a adenylyltransferase activity
